Organism: Rattus norvegicus
Source: Alliance of Genome Resources disease annotations
Evidence codes: IEA electronic annotation

Associated genes (1):
- Ift172 (intraflagellar transport 172): implicated via orthology, IEA based on IFT172 (Hsa)

Disease: short-rib thoracic dysplasia 10 with or without polydactyly
An asphyxiating thoracic dystrophy that has material basis in homozygous or compound heterozygous mutation in the IFT172 gene on chromosome 2p23.
Identifier: DOID:0110091
Synonyms: SRTD10
Parent terms: is a asphyxiating thoracic dystrophy; is a autosomal recessive disease
